# GOBP_NEGATIVE_REGULATION_OF_CALCIUM_ION_IMPORT

Organism: Mus musculus
Source: MSigDB 2026.2.Mm, GO biological process

negative regulation of calcium ion import

Members (13):
- Ace (angiotensin I converting enzyme)
- Cav1 (caveolin 1, caveolae protein)
- Crhr2 (corticotropin releasing hormone receptor 2)
- Eppin (epididymal peptidase inhibitor)
- Hes1 (hes family bHLH transcription factor 1)
- Pawr (pro-apoptotic WT1 regulator)
- Ppp3ca (protein phosphatase 3, catalytic subunit, alpha isoform)
- Ppp3cb (protein phosphatase 3, catalytic subunit, beta isoform)
- Ppp3cc (protein phosphatase 3, catalytic subunit, gamma isoform)
- Ppp3r1 (protein phosphatase 3, regulatory subunit B, alpha isoform (calcineurin B, type I))
- Ppp3r2 (protein phosphatase 3, regulatory subunit B, alpha isoform (calcineurin B, type II))
- Slc30a1 (solute carrier family 30 (zinc transporter), member 1)
- Spink1 (serine peptidase inhibitor, Kazal type 1)

Exact source: GO:0090281
